Charcot-Marie-Tooth disease axonal type 2N
Danio rerio, Alliance of Genome Resources disease annotations

A Charcot-Marie-Tooth disease type 2 that has material basis in heterozygous mutation in the AARS gene on chromosome 16q21.

Identifier: DOID:0110177
Synonyms: autosomal dominant Charcot-Marie-Tooth disease type 2N; axonal Charcot-Marie-Tooth disease, autosomal dominant, type 2N; axonal Charcot-Marie-Tooth neuropathy, type 2N; CMT2N
Parent terms: is a Charcot-Marie-Tooth disease type 2; is a autosomal dominant disease
Evidence codes: IEA electronic annotation

Associated genes (1):
- aars1 (alanyl-tRNA synthetase 1): implicated via orthology, IEA based on AARS1 (Hsa)
